Organism: Danio rerio
Source: FishEnrichr library GO Biological Process GeneRIF
Set type: genes linked to the term through PubMed papers that mention both

Genes (15):
tnnt2c, mef2ab, naca, mef2b, mef2d, tmod4, smyhc1, mef2aa, ttn.2, mef2ca, hsp90aa1.1, tnnt3b, myo18aa, mef2cb, tnnt3a

Gene list: skeletal muscle thin filament assembly (GO:0030240)
